ubiquitin-specific protease binding
Caenorhabditis elegans, Gene Ontology annotations

Binding to a ubiquitin-specific protease.

Identifier: GO:1990381
Synonyms: deubiquitinase binding; deubiquitinating enzyme binding
Parent terms: is a protease binding
Aspect: molecular function
Evidence codes: IPI physical interaction

Genes annotated directly (2):
- daf-16 (Forkhead box protein O): enables, IPI with math-33 PMID:26154057
- rpn-13 (Proteasomal ubiquitin receptor ADRM1 homolog): enables, IPI with ubh-4 PMID:23770237
